# ALFF t alterations in prefrontal and primary sensory/motor cortices, dataset: 9s3dk

Organism: Homo sapiens
Source: Enrichr library Enrichr Users Contributed Lists 2020
Set type: gene lists contributed by users
Resource: https://maayanlab.cloud/Enrichr

Genes (124):
- RNF149 (ring finger protein 149)
- TMPRSS5 (transmembrane serine protease 5)
- ADPRM (ADP-ribose/CDP-alcohol diphosphatase, manganese dependent)
- PPIE (peptidylprolyl isomerase E)
- SRPK1 (SRSF protein kinase 1)
- IKBIP (IKBKB interacting protein)
- MRPL21 (mitochondrial ribosomal protein L21)
- CDHR1 (cadherin related family member 1)
- KRT81 (keratin 81)
- FRMPD2B (FERM and PDZ domain containing 2B (pseudogene))
- ARID3C (AT-rich interaction domain 3C)
- NOL10 (nucleolar protein 10)
- CYP4F3 (cytochrome P450 family 4 subfamily F member 3)
- TIMM23 (translocase of inner mitochondrial membrane 23)
- SIRAL2 (SIR2 antiphage like 2)
- KIF17 (kinesin family member 17)
- MNMIP1 (manchette microtubule inner protein 1)
- PEBP1 (phosphatidylethanolamine binding protein 1)
- ECE2 (endothelin converting enzyme 2)
- RNASEH2B (ribonuclease H2 subunit B)
- RAD51C (RAD51 paralog C)
- FRMPD2 (FERM and PDZ domain containing 2)
- TATDN3 (TatD DNase domain containing 3)
- ZC2HC1C (zinc finger C2HC-type containing 1C)
- AKAP3 (A-kinase anchoring protein 3)
- ACADS (acyl-CoA dehydrogenase short chain)
- COX11 (cytochrome c oxidase copper chaperone COX11)
- KLK10 (kallikrein related peptidase 10)
- LYRM9 (LYR motif containing 9)
- TC2N (tandem C2 domains, nuclear)
- AP3S2 (adaptor related protein complex 3 subunit sigma 2)
- EIF5AL1 (eukaryotic translation initiation factor 5A like 1)
- CCDC74B (coiled-coil domain containing 74B)
- GSTM5 (glutathione S-transferase mu 5)
- WDR62 (WD repeat domain 62)
- CD6 (CD6 molecule)
- ABL2 (ABL proto-oncogene 2, non-receptor tyrosine kinase)
- CHURC1 (churchill domain containing 1)
- SLC35C1 (solute carrier family 35 member C1)
- PSMD4 (proteasome 26S subunit ubiquitin receptor, non-ATPase 4)
- ADHFE1 (alcohol dehydrogenase iron containing 1)
- TRA (T cell receptor alpha locus)
- ITIH4 (inter-alpha-trypsin inhibitor heavy chain 4)
- PCDHA13 (protocadherin alpha 13)
- DHTKD1 (dehydrogenase E1 and transketolase domain containing 1)
- BTN2A1 (butyrophilin subfamily 2 member A1)
- SLC18A2 (solute carrier family 18 member A2)
- REEP6 (receptor accessory protein 6)
- DGCR2 (DiGeorge syndrome critical region gene 2)
- TMEM220 (transmembrane protein 220)
- SNX19 (sorting nexin 19)
- TEFM (transcription elongation factor, mitochondrial)
- RPUSD3 (RNA pseudouridine synthase D3)
- IVD (isovaleryl-CoA dehydrogenase)
- HEXIM1 (HEXIM P-TEFb complex subunit 1)
- LRPAP1 (LDL receptor related protein associated protein 1)
- SH3BGRL2 (SH3 domain binding glutamate rich protein like 2)
- NDE1 (nudE neurodevelopment protein 1)
- ZNF136 (zinc finger protein 136)
- STX4 (syntaxin 4)
- SCRG1 (stimulator of chondrogenesis 1)
- CACNA1B (calcium voltage-gated channel subunit alpha1 B)
- COL28A1 (collagen type XXVIII alpha 1 chain)
- DDX12P (DEAD/H-box helicase 12, pseudogene)
- DUS2 (dihydrouridine synthase 2)
- PLEK (pleckstrin)
- ZNF484 (zinc finger protein 484)
- DDX11L8 (DEAD/H-box helicase 11 like 8 (pseudogene))
- PADI4 (peptidyl arginine deiminase 4)
- JAK1 (Janus kinase 1)
- TRAC (T cell receptor alpha constant)
- WIPF1 (WAS/WASL interacting protein family member 1)
- F7 (coagulation factor VII)
- PCDHA9 (protocadherin alpha 9)
- CRLF3 (cytokine receptor like factor 3)
- PRMT7 (protein arginine methyltransferase 7)
- SGCB (sarcoglycan beta)
- CHPT1 (choline phosphotransferase 1)
- SNX16 (sorting nexin 16)
- DDX11 (DEAD/H-box helicase 11)
- AMACR (alpha-methylacyl-CoA racemase)
- ORMDL3 (ORMDL sphingolipid biosynthesis regulator 3)
- LAMC2 (laminin subunit gamma 2)
- SLC46A2 (solute carrier family 46 member 2)
- KRT83 (keratin 83)
- RWDD2B (RWD domain containing 2B)
- IBSP (integrin binding sialoprotein)
- AS3MT (arsenite methyltransferase)
- KHDC1L (KH domain containing 1 like)
- TIMM23B (translocase of inner mitochondrial membrane 23 homolog B)
- EFEMP1 (EGF-like fibulin extracellular matrix protein 1)
- HEMK2 (HemK methyltransferase 2, ETF1 glutamine and histone H4 lysine)
- NIPSNAP1 (nipsnap homolog 1)
- ITPA (inosine triphosphatase)
- KHDC1 (KH domain containing 1)
- PHLDB3 (pleckstrin homology like domain family B member 3)
- FAM89A (family with sequence similarity 89 member A)
- BTN2A2 (butyrophilin subfamily 2 member A2)
- TAF1C (TATA-box binding protein associated factor, RNA polymerase I subunit C)
- MS4A14 (membrane spanning 4-domains A14)
- CCDC167 (coiled-coil domain containing 167)
- ARHGAP25 (Rho GTPase activating protein 25)
- ENTPD3 (ectonucleoside triphosphate diphosphohydrolase 3)
- WDR11 (WD repeat domain 11)
- QTGAL (queuosine-tRNA galactosyltransferase)
- GSTM1 (glutathione S-transferase mu 1)
- BTN2A3P (butyrophilin subfamily 2 member A3, pseudogene)
- IFT122 (intraflagellar transport 122)
- HIGD1A (HIG1 hypoxia inducible domain family member 1A)
- LIG3 (DNA ligase 3)
- OTUD3 (OTU deubiquitinase 3)
- CERS5 (ceramide synthase 5)
- HMGCLL1 (3-hydroxy-3-methylglutaryl-CoA lyase like 1)
- LYZL4 (lysozyme like 4)
- MYADML2 (myeloid associated differentiation marker like 2)
- ZNF268 (zinc finger protein 268)
- WDR88 (WD repeat domain 88)
- GSDMD (gasdermin D)
- CCDC74A (coiled-coil domain containing 74A)
- MYH3 (myosin heavy chain 3)
- MDH1B (malate dehydrogenase 1B)
- EIF5A (eukaryotic translation initiation factor 5A)
- NME9 (NME/NM23 family member 9)
- ALLC (allantoicase)
